Phenotype: Addictive substance use
Species: Homo sapiens
Database: Human Phenotype Ontology gene annotations
Description: Chronic compulsive drug seeking and continued use despite harmful consequences.
Identifier: HP:0033511
Synonyms: Addictive drug use; Drug addiction
Parent terms: is a Addictive behavior

Genes with this phenotype in their diseases (1):
- CST3 (cystatin C): autosomal dominant adult-onset leukodystrophy without amyloid angiopathy (OMIM:621214, 1/1)
